STK32C IDG kinase ARCHS4 coexpression
Homo sapiens, Enrichr library ARCHS4 IDG Coexp

Set type: genes whose expression correlates most with the named gene across public RNA-seq samples
Resource: http://amp.pharm.mssm.edu/archs4

Genes (299):
FNDC8, LRRC26, HOMER2P2, PIGW, RP11-613M5.1, RP11-578F21.4, VN1R32P, SLC27A2, RP11-100G15.12, H1-9P, RP11-1166P10.6, TRBV28, NAA50, CBR3, RP11-114H24.2, RP11-635N19.2, PRM3, RP11-613H2.1, RPGR, RP11-466F5.3, TXNDC2, DUSP21, TSKS, RP11-244K5.6, HARS2,
TOP3B, RP5-860F19.8, C20orf173, NAAA, GARIN6, SPATA31C1, RP11-643G16.4, SUMO1P1, RP11-402G3.5, USH1G, PPP1R2C, CTA-246H3.8, C10orf120, ZEB2P1, TNP1, USP1, FAM201B, ZMYND15, GARIN3, TRMT2A, EVX2, TTLL8, RP11-454P7.3, CFAP144P1, SPMIP4,
PLEKHA3P1, SPATA31C2, TBC1D3P1, CAT, LYRM7, NPM1P45, C20orf141, ZFAND2B, TMPRSS13, PDCL3P3, RP11-266L9.3, C10orf62, DNAJB8, RAD51B, ADAM6, RP11-778J16.2, PDXP, HOMER2P1, SPATC1, WDR45BP1, CERKL, MTM1, ACSBG2, SPATA31F2P, CABS1,
ABCF2, CTD-2021A8.3, NUDT14, HLA-F, TEX44, GOLGA6D, TNP2, GOLGA8G, RPS2P28, TMCO5B, GOLGA2P9, SPACA4, THAP7, ELOA2, NUPR2, TMEM185B, HAUS7, SPATA31D4, RP11-294C11.11, TBATA, LDHAP5, TSSK6, RP11-566K19.5, IWS1, RTP5,
RNF148, CTD-2021A8.2, RPL12P32, PRM1, UTP15, NPIPA5, C21orf140, MVB12A, DNAH14, PEPD, TBC1D3G, CCDC196, NUDT8, SPPL2C, GOLGA8F, RPS4XP7, MED26, NFYA, ZNF513, OTUD3, PIGA, TDGP1, RNASEH1P2, RP11-281O15.7, RNF133,
C1QBPP2, ZNF670, MS4A14, ODF1, FAM187B, ACTL7B, TBC1D28, NUFIP1, RP11-236F9.2, AC130709.1, TKFC, RP11-91K8.4, AC008694.2, AC013439.4, CCDC185, SPATA31A5, RP11-489M13.1, GTF2IP20, HHEX, GOLGA2P6, CCDC54, SMCP, ZDHHC19, GCSHP3, STPG3,
RP11-535M15.2, RP11-486O13.5, TMEM191A, SIPA1, GOLGA6C, MROH5, MEI4, GOLGA6L10, U51561.1, CALR3, SPATA31A1, FTSJ1, SPATA31D5P, GOLGA6L7, CAVIN2, CTB-134H23.2, NSUN4, RP11-727F15.14, PPA1, CST13P, MADCAM1, RP11-271K11.5, IQCF4P, FUNDC2, SPATA3,
GARIN2, LMNTD2, YBX1P4, WASHC5, GHDC, RP11-404K5.2, RP11-403F21.4, TEX55, SPATA32, RNF151, DRICH1, KRTAP5-4, DHX8, CENPVL1, RPS20P2, GOLGA6L3P, H1-7, C3orf22, ACOT1, RP11-360D2.1, GOLGA6B, GIMAP2, DCTN6, RP13-254B10.1, RP11-457D20.2,
SPATA31F1, LRRC37B, GOLGA8O, ELOA3BP, SNTG2, RP11-104H15.12, SOX30, AC004987.9, RP11-98J23.1, PMF1, ANP32B, SLC36A3, DNAJB7, PSMC2, NINJ1, MTND3P22, MIPEPP3, OR2H1, GOLGA6L2, RP11-381E24.4, CFAP410, ANP32BP1, TPPP2, C2orf78, KRT73,
TBC1D3B, RP11-586K12.13, TRIM42, RFXANK, ZFTRAF1, CGREF1, SRRM5, SPEM2, UBQLN3, SRSF9P1, CARD19, SNAPC2, OR7E101P, RP11-798K23.3, SPEM1, TSSK1B, BEND3P1, RPS3A, ZKSCAN7, CAPZA3, PRR30, TSSK2, TMEM238, FAM8A1, RP11-384K6.6,
RP11-1379J22.7, ROPN1, KIF2B, GARIN1B, RP11-526D8.7, AC068533.7, SPATA31E1, NOL10, TMEM191C, SPANXN2, RP11-344P13.3, BPIFA3, ANGEL1, RP4-800M22.1, NFATC2, RP11-483E23.2, NOL7, TNFSF12-TNFSF13, FAM153A, TRIM17, C16orf82, RP11-19N8.2, GOLGA8T, PCSK4, KRT9,
RP11-848G14.5, TBC1D3I, LYLDT1, GTSF1L, GARIN5B, CCDC63, ZSWIM9, ANKMY1, ANKRD30BP3, LRRC37A3, LELP1, SMKR1, RP11-141O19.1, CCDC188, PRM2, RP11-24M17.5, ACTRT2, UBXN6, INSRR, ACTL7A, AL121578.7, NELFE, FBXL14, GTF2IP12
